Relations of Homo sapiens SENP7 in curated interaction databases, through Pathway Commons

SENP7 interacts with AHDC1 (IntAct/BioGRID) [PMID 27705803]; APEX1 (BioGRID) [PMID 28986522]; BCL6 (IntAct/BioGRID) [PMID 16147992]; CBX3 (IntAct/BioGRID) [PMID 27705803, 33961781, 34079125]; CBX5 (IntAct/BioGRID) [PMID 20562864, 24018422, 27705803]; CHAMP1 (IntAct/BioGRID) [PMID 27705803]; CSTA (IntAct/BioGRID) [PMID 27705803]; DAXX (BioGRID) [PMID 33961781]; DDX39A (BioGRID) [PMID 32393512]; H2BC21 (BioGRID) [PMID 35271311]; H3-3A (BioGRID) [PMID 36089195]; H3-3B (BioGRID) [PMID 36089195]; H3C1 (BioGRID) [PMID 36089195]; H3C10 (BioGRID) [PMID 36089195]; H3C11 (BioGRID) [PMID 36089195]; H3C12 (BioGRID) [PMID 36089195]; H3C2 (BioGRID) [PMID 36089195]; H3C3 (BioGRID) [PMID 36089195]; H3C4 (BioGRID) [PMID 36089195]; H3C6 (BioGRID) [PMID 36089195]; H3C7 (BioGRID) [PMID 36089195]; H3C8 (BioGRID) [PMID 36089195]; MYL12B (IntAct/BioGRID) [PMID 27705803]; RBBP4 (IntAct/BioGRID) [PMID 27705803]; SETDB2 (IntAct/BioGRID) [PMID 28514442, 33961781].
SENP7 interacts with SIAH2 (BioGRID) [PMID 31825833]; SP110 (BioGRID) [PMID 31753913]; SPOP (BioGRID) [PMID 29777712]; SUMO2 (BioGRID) [PMID 24018422]; TRIM28 (IntAct/BioGRID) [PMID 24018422, 27705803]; TULP3 (BioGRID) [PMID 33187986]; VIM (IntAct/BioGRID) [PMID 30021884]; ZC3H18 (BioGRID) [PMID 29298432]; ZCCHC10 (BioGRID) [PMID 33961781].